hypertensive retinopathy
Mus musculus, Rat Genome Database disease ontology annotations

Degenerative changes to the RETINA due to HYPERTENSION.

Identifier: DOID:11561
Synonyms: Hypertensive Retinopathies
Parent terms: is a hypertension; is a retinal disease
Evidence codes: IEP expression pattern; ISO sequence orthology

Genes annotated directly (2):
- Crp (C-reactive protein, pentraxin-related): ISO PMID:21091359
- Sox17 (SRY (sex determining region Y)-box 17): treatment, IEP PMID:36200131
